protein prenylation (GO:0018342)
Caenorhabditis elegans, WormEnrichr library GO Biological Process AutoRIF Predicted zscore

Set type: genes predicted for the term from their co-expression with genes already linked to it

Genes (200):
prmn-1, R03H10.2, bam-2, C36E8.4, acy-1, miz-1, unc-36, H11E01.3, ldb-1, ikb-1, F25F8.1, tol-1, somi-1, C11E4.6, ddr-2, ZK265.7, rpi-2, mef-2, F10G8.8, nhr-4, W03G11.4, K02A6.3, F10E7.9, lin-59, rgl-1,
tent-5, wrk-1, gfrl-1, che-12, dep-1, rml-4, ptp-1, daf-4, mml-1, F43B10.1, nep-21, klp-3, unc-112, nhr-43, plx-2, exp-1, F28E10.1, nep-16, R05G6.10, F26F12.3, gpr-158, sdpn-1, arrd-15, rig-1, ina-1,
ckk-1, ZC443.3, toca-1, blmp-1, vab-3, shw-1, bug-1, plc-1, unc-86, kgb-1, mig-39, rpm-1, fbxl-1, che-3, acy-3, mapk-15, nsy-4, glb-24, C34F6.10, Y9C2UA.1, F38B6.6, unc-103, ceh-6, klc-2, sup-37,
nhr-105, dip-2, efn-2, inx-5, ttbk-7, rig-3, gpcp-1, unc-83, clc-8, tbc-7, uig-1, hlb-1, max-1, inx-10, nlr-1, K05F1.6, lin-2, unc-6, marc-5, magu-2, shn-1, unc-53, slo-1, T19C4.1, unc-115,
T13H5.1, Y73F8A.5, lntl-1, pmk-3, F33G12.6, sup-12, sym-2, ceh-20, soc-2, egl-19, unc-5, kal-1, nhr-137, rbf-1, egl-15, exc-5, pan-1, ZK1307.7, nhr-40, tpa-1, R07G3.8, jun-1, spv-1, dnbp-1, cpna-5,
ptr-10, lron-3, syg-1, tsp-17, C02B10.3, C29H12.6, dre-1, B0198.3, lgc-39, F21C10.3, F57A8.1, F32B5.7, syd-1, unc-14, sem-4, dpy-19, nhx-4, stn-1, ZC239.6, nrx-1, gpa-7, F26E4.7, ceh-48, kpc-1, abts-3,
atgp-1, Y64G10A.7, tns-1, ZC190.4, clc-6, C17G1.5, jip-1, hpo-28, lgl-1, sad-1, F54E4.3, F42C5.9, lin-17, inx-13, zag-1, ncr-1, hif-1, jph-1, smp-1, wdfy-3, trpa-1, nhr-45, ncam-1, daf-19, jnk-1,
asd-2, F13D2.1, snf-1, ptp-3, lin-11, C08G9.2, F07A5.4, pssy-1, F45E1.1, egl-44, pamn-1, K09F5.6, rrc-1, egl-30, ZK287.1, rsf-1, syd-9, seb-3, ltd-1, jmjd-3.1, twf-2, madd-2, unc-73, T28D6.4, mpz-1
